Mitochondrial respiratory chain complex I
Homo sapiens, Enrichr library Jensen COMPARTMENTS

Set type: proteins located in a subcellular compartment
Resource: http://compartments.jensenlab.org/

Genes (47):
- COXFA4 (cytochrome c oxidase associated subunit FA4)
- FOXRED1 (FAD dependent oxidoreductase domain containing 1)
- MT-ND1 (mitochondrially encoded NADH dehydrogenase 1)
- MT-ND2 (mitochondrially encoded NADH dehydrogenase 2)
- MT-ND3 (mitochondrially encoded NADH dehydrogenase 3)
- MT-ND4 (mitochondrially encoded NADH dehydrogenase 4)
- MT-ND4L (mitochondrially encoded NADH 4L dehydrogenase)
- MT-ND5 (mitochondrially encoded NADH dehydrogenase 5)
- NDUA7
- NDUFA1 (NADH:ubiquinone oxidoreductase subunit A1)
- NDUFA10 (NADH:ubiquinone oxidoreductase subunit A10)
- NDUFA11 (NADH:ubiquinone oxidoreductase subunit A11)
- NDUFA12 (NADH:ubiquinone oxidoreductase subunit A12)
- NDUFA13 (NADH:ubiquinone oxidoreductase subunit A13)
- NDUFA2 (NADH:ubiquinone oxidoreductase subunit A2)
- NDUFA3 (NADH:ubiquinone oxidoreductase subunit A3)
- NDUFA5 (NADH:ubiquinone oxidoreductase subunit A5)
- NDUFA6 (NADH:ubiquinone oxidoreductase subunit A6)
- NDUFA7 (NADH:ubiquinone oxidoreductase subunit A7)
- NDUFA8 (NADH:ubiquinone oxidoreductase subunit A8)
- NDUFA9 (NADH:ubiquinone oxidoreductase subunit A9)
- NDUFAB1 (NADH:ubiquinone oxidoreductase subunit AB1)
- NDUFAF1 (NADH:ubiquinone oxidoreductase complex assembly factor 1)
- NDUFB1 (NADH:ubiquinone oxidoreductase subunit B1)
- NDUFB10 (NADH:ubiquinone oxidoreductase subunit B10)
- NDUFB11 (NADH:ubiquinone oxidoreductase subunit B11)
- NDUFB2 (NADH:ubiquinone oxidoreductase subunit B2)
- NDUFB4 (NADH:ubiquinone oxidoreductase subunit B4)
- NDUFB5 (NADH:ubiquinone oxidoreductase subunit B5)
- NDUFB6 (NADH:ubiquinone oxidoreductase subunit B6)
- NDUFB7 (NADH:ubiquinone oxidoreductase subunit B7)
- NDUFB8 (NADH:ubiquinone oxidoreductase subunit B8)
- NDUFB9 (NADH:ubiquinone oxidoreductase subunit B9)
- NDUFC1 (NADH:ubiquinone oxidoreductase subunit C1)
- NDUFC2 (NADH:ubiquinone oxidoreductase subunit C2)
- NDUFS1 (NADH:ubiquinone oxidoreductase core subunit S1)
- NDUFS2 (NADH:ubiquinone oxidoreductase core subunit S2)
- NDUFS3 (NADH:ubiquinone oxidoreductase core subunit S3)
- NDUFS4 (NADH:ubiquinone oxidoreductase subunit S4)
- NDUFS5 (NADH:ubiquinone oxidoreductase subunit S5)
- NDUFS6 (NADH:ubiquinone oxidoreductase subunit S6)
- NDUFS7 (NADH:ubiquinone oxidoreductase core subunit S7)
- NDUFS8 (NADH:ubiquinone oxidoreductase core subunit S8)
- NDUFV1 (NADH:ubiquinone oxidoreductase core subunit V1)
- NDUFV2 (NADH:ubiquinone oxidoreductase core subunit V2)
- NDUFV3 (NADH:ubiquinone oxidoreductase subunit V3)
- WDR93 (WD repeat domain 93)
